Organism: Homo sapiens
Source: Human Phenotype Ontology gene annotations

Genes with this phenotype in their diseases (1):
- XPNPEP2 (X-prolyl aminopeptidase 2): Renin-angiotensin-aldosterone system-blocker-induced angioedema (ORPHA:100057, very frequent)

Further genes annotated to more specific terms (9):
ATRX, BRAF, CDH23, FSHR, LCK, NR3C1, TP53, USP48, USP8

Phenotype: Abnormal capillary physiology
A functional anomaly of the tiny blood vessels that connect arterioles with venules and whose walls act as semipermeable membranes that mediate the diffusion of fluids and gases between the blood circulation and body tissues.
Identifier: HP:0025018
Parent terms: is a Abnormal vascular physiology
Child terms with annotated genes: Capillary fragility (7); Capillary leak (2)
